# Plasmodium vivax infection

Organism: Homo sapiens
Source: DisGeNET, all sources
Class: Disease or Syndrome

Score below 0.1, mostly text-mined (21):
- ACKR1 (atypical chemokine receptor 1 (Duffy blood group))
- G6PD (glucose-6-phosphate dehydrogenase)
- IL6 (interleukin 6)
- TNF (tumor necrosis factor)
- CYP2D6 (cytochrome P450 family 2 subfamily D member 6 (gene/pseudogene))
- IL1B (interleukin 1 beta)
- IL10 (interleukin 10)
- IL12B (interleukin 12B)
- IL17A (interleukin 17A)
- MSMB (microseminoprotein beta)
- MST1 (macrophage stimulating 1)
- NOS1 (nitric oxide synthase 1)
- NOS2 (nitric oxide synthase 2)
- VDR (vitamin D receptor)
- GDE1 (glycerophosphodiester phosphodiesterase 1)
- HAMP (hepcidin antimicrobial peptide)
- TMPRSS13 (transmembrane serine protease 13)
- HDGFL2 (HDGF like 2)
- LMLN (leishmanolysin like peptidase)
- MIR451A (microRNA 451a)
- RN7SL263P (RNA, 7SL, cytoplasmic 263, pseudogene)

UMLS: C0858321
